Organism: Homo sapiens
Source: Harmonizome dataset CCLE Cell Line Gene CNV Profiles
Set type: cell line
Association: gene-cell line associations by copy number variation of gene across cell lines
Measurement: copy number variation by microarray

High copy number (60):
- PCNX2 (pecanex 2)
- SNW1 (SNW domain containing 1)
- PDE4D (phosphodiesterase 4D)
- ZNF276 (zinc finger protein 276)
- ANKRD11 (ankyrin repeat domain 11)
- MUC20 (mucin 20, cell surface associated)
- FANCA (FA complementation group A)
- LOC285074
- ASAH2B (N-acylsphingosine amidohydrolase 2B)
- A1CF (APOBEC1 complementation factor)
- C10orf53 (chromosome 10 open reading frame 53)
- OGDHL (oxoglutarate dehydrogenase L)
- MIR605 (microRNA 605)
- PGBD3 (piggyBac transposable element derived 3)
- SLC18A3 (solute carrier family 18 member A3)
- CHAT (choline O-acetyltransferase)
- CSTF2T (cleavage stimulation factor subunit 2 tau variant)
- SGMS1 (sphingomyelin synthase 1)
- ERCC6 (ERCC excision repair 6, chromatin remodeling factor)
- WASHC2A (WASH complex subunit 2A)
- PRKG1-AS1 (PRKG1 antisense RNA 1)
- DKK1 (dickkopf Wnt signaling pathway inhibitor 1)
- SLC71A1 (solute carrier family 71 member 1)
- SLC35A3 (solute carrier family 35 member A3)
- SASS6 (SAS-6 centriolar assembly protein)
- AGL (amylo-alpha-1,6-glucosidase and 4-alpha-glucanotransferase)
- LRRC39 (leucine rich repeat containing 39)
- WDR77 (WD repeat domain 77)
- LOC100129138
- C1orf162 (chromosome 1 open reading frame 162)
- DBT (dihydrolipoamide branched chain transacylase E2)
- TRMT13 (tRNA methyltransferase 13)
- LINC01160 (long independently transcribed non-coding RNA 1160)
- DDX20 (DEAD-box helicase 20)
- INKA2-AS1 (INKA2 antisense RNA 1)
- INKA2 (inka box actin regulator 2)
- GSTT1 (glutathione S-transferase theta 1)
- LOC391322 (D-dopachrome tautomerase-like)
- DRAM2 (DNA damage regulated autophagy modulator 2)
- CEPT1 (choline/ethanolamine phosphotransferase 1)
- OVGP1 (oviductal glycoprotein 1)
- GSTTP2 (glutathione S-transferase theta pseudogene 2)
- MIR553 (microRNA 553)
- ATP5PB (ATP synthase peripheral stalk-membrane subunit b)
- RTCA (RNA 3'-terminal phosphate cyclase)
- RAP1A (RAP1A, member of RAS oncogene family)
- CHI3L2 (chitinase 3 like 2)
- DENND2D (DENN domain containing 2D)
- LRIF1 (ligand dependent nuclear receptor interacting factor 1)
- CD53 (CD53 molecule)
- MIR5698 (microRNA 5698)
- PALMD (palmdelphin)
- PRKG1 (protein kinase cGMP-dependent 1)
- CIMAP3 (ciliary microtubule associated protein 3)
- PGBP (pepsinogen B, pseudogene)
- VRK2 (VRK serine/threonine kinase 2)
- PDE4DIP (phosphodiesterase 4D interacting protein)
- DNAJA1P5 (DnaJ heat shock protein family (Hsp40) member A1 pseudogene 5)
- EXTL2 (exostosin like glycosyltransferase 2)
- PLPPR4 (phospholipid phosphatase related 4)

Low copy number (1280):
FLNC, SLC16A12, KIT, RHOU, PPIAL4E, NCAM1, E2F7, SHLD2P1, FRMPD2, NBPF15, FMN2, DNPH1, TTBK1, ZNF318, SLC22A7, CRIP3, TJAP1, LRRC73, DLK2, POLR1C, YIPF3, XPO5, POLH, ZFC3H1, THAP2,
FAABTP, TBC1D15, MRS2P2, RAB21, GUCA1B, MRPS10, TBCC, ATP6V0CP3, BICRAL, PEX39, RPL7L1, PTK7, SRF, KLHDC3, GNMT, CNPY3, PTCRA, MEA1, RRP36, PPP2R5D, PEX6, CUL7, MRPL2, KLC4, ACTN2,
MIR150, SNORD32A, SNORD34, SNORD33, RPL13A, RPS11, SNORD35A, SNORD35B, FCGRT, FLT3LG, PIH1D1, ALDH16A1, MGAM, LOC100379224, ZNF225, ZNF224, ZNF234, DKKL1, SLC17A7, GFY, PTH2, PGC, FRS3, TOMM6, PRICKLE4,
MIR4641, TSPAN8, GUCA1A, METAP2, HAL, ELK3, RIC8B, CRY1, TMEM263, CD37, TEAD2, CUL9, APOBEC2, OARD1, TSPO2, TREML1, TREM2, TREML3P, TREML5P, TREML4, TREM1, NCR2, TDRG1, TREML2, UBR2,
PRPH2, MIR331, MIR3685, LOC100505978, TCP11L2, KCNQ5, MIR4277, MTERF2, AMDHD1, ZNF226, ZNF227, ZNF233, TAF8, KASH5, BYSL, MED20, TFEB, FOXP4, TRHDE-AS1, LTA4H, CDK17, USP44, CCDC38, MIR4324, SLC6A16,
CKAP4, DEF6, ZNF76, CLPSL2, FANCE, RPL10A, MIR1251, NFYA, UNC5CL, MIR135A2, LINC00951, SELENOW, SLC9A7P1, TPRX1, MIR4303, NOP53, SNORD23, RASIP1, MAMSTR, FUT1, IZUMO1, FGF21, KCNJ14, CYTH2, EMP3,
MIR5700, CEP83-DT, TMEM143, ODAD1, ZNF114, CARD8-AS1, SLC17A8, KCNK16, ZNF541, SLC25A18, DEPDC4, SCYL2, USP49, TEAD3, MOCS1, APAF1, NUAK1, ATXN7L3B, LHFPL5, SRPK1, MIR5690, ARMC12, SCUBE3, ABCC10, NTN5,
DBP, CA11, SPHK2, RPL18, TMPO-AS1, LOC643770, SNORA53, LMTK3, HSD17B14, BCAT2, CABP5, PLA2G4C, LOC100287944, RFX4, SYNGR4, KDELR1, GAS2L3, EHD2, KCNK17, IKBIP, C6orf132, CLPS, BICRA, CLPSL1, LOC728739,
PWP1, PRDM4, ASCL4, NR2C1, TULP1, KIFC1, ZBTB9, TRHDE, LEMD2, MLN, LINC01016, TRERF1, MAPK13, SNRPF, NTN4, CLLU1-AS1, CLLU1, PLEKHG7, CRX, PPARD, IL21R-AS1, ACTR6, MIR1275, SMIM29, SPDEF,
HMGA1, PACSIN1, RPS10, NUDT3, RPS10-NUDT3, TCP11, SNRPC, LOC100507377, TMPO, SPACA4, SACK1E, SLC25A3, PLEKHA4, PPP1R15A, KCNA7, NTF4, LIN7B, CGB8, CGB5, CGB7, CGB1, CGB2, SNAR-G1, SNAR-G2, CGB3,
LHB, SNRNP70, RUVBL2, C19orf73, TULP2, ELSPBP1, CDKN2C, KRT19P2, MIR492, NDUFA12, BLTP3B, KIF6, KERA, LUM, EPYC, CCER1, ELP4, THOC3, CEP83, CARD8, CCND3, DAXX, ZBTB22, TAPBP, PFDN6,
RGL2, B3GALT4, RPS18, WDR46, PHF1, CUTA, MIR5004, LINC00336, GGNBP1, UQCC2, BAK1, LGR5, BRPF3, MAPK14, SLC26A8, SULT2A1, LAMTOR1, FOLR3, MIR3165, MIR340, VEZT, MRPL42, SOCS2-AS1, SOCS2, GOLGA2P5,
MIR1827, ILRUN, TAF11, BLTP3A, ADCY10P1, KCNK5, SAYSD1, FTL, FOLR1, PHOX2A, INPPL1, SULT2B1, FOLR2, GYS1, DHDH, MIR139, FAF1, GLIPR1L1, CAPS2, DCN, LINC00615, SNAR-C3, SNAR-C4, ETV7, BSPH1,
MDC1, TUBB, FLOT1, IER3, NRM, PPP1R18, C6orf136, DHX16, ATAT1, MIR219A1, HSD17B8, HCG25, VPS52, SLC39A7, RING1, COL11A2, RXRB, HLA-DPA1, GLO1, SYNGAP1, ITPR3, MIR4696, LIPT2, TRPM4, RNF130,
CDKN1A, RAB44, SRSF3, NUDT4, PXT1, TPBGL, STK38, MIR326, SNORD15B, SNORD15A, KLHL35, RPS3, PPIL1, LOC100131047, STARD10, MIR4692, ARAP1, NUCB1, PDE2A, GRWD1, CLPB, NEDD1, HRC, KRR1, GLIPR1,
GLIPR1L2, KCNC2, BNIP5, RFX8, AUTS2, ATG16L2, OR2AT4, SFTA2, VARS2, MIR4640, DDR1, GTF2H4, MUC21, HLA-DOA, HLA-DMB, BRD2, IL21R, BTG1, KCNE3, SLCO2B1, POLD3, LRTOMT, ANAPC15, NUMA1, GTF3C1,
MIR3925, UBE2N, RNF169, ARRB1, SERPINH1, GRM4, GDPD5, C6orf89, RNF8, PIM1, CCDC167, MOGAT2, ANKS1A, CMTR1, ATP2B1-AS1, HLA-DQA2, BAX, BBS10, PPFIA3, GRIN2D, TMEM114, METTL22, MDGA1, ME3, MIR4473,
DAAM2, UCP2, UCP3, DNAJB13, COA4, MRPL48, HLA-E, GNL1, MUCL3, MUC22, HCG27, C6orf15, CDSN, POU5F1, TCF19, MIR877, ABCF1, PPP1R10, MRPS18B, PRR3, HLA-C, HLA-DMA, P4HA3, PGM2L1, LOC283214,
SPCS2, CHRDL2, KCTD21, DGAT2, TMEM217, TBC1D22B, KCTD14, MAP6, ZFAND3, OSBPL8, THAP12, CLNS1A, POLR3B, OMP, P2RY6, AAMDC, RELT, INTS4, OR12D2, OR11A1, OR14J1, OR5V1, OR12D3, OR10C1, TRIM27,
LOC401242, LOC100129636, ZNF311, OR2W1, OR2B3, OR2J3, WNT11, FAM168A, NEU3, PLEKHB1, PSORS1C2, PSORS1C1, PSMB8, TAP2, PSMB8-AS1, TSPAN19, SLC6A15, ALX1, PPME1, GDPD4, LOC643339, EML6, MIR4699, MIR618, XRRA1,
EEA1, MYF5, MYF6, MIR617, CFHR1, THRSP, GLP1R, ALG8, NDUFC2-KCTD14, NDUFC2, CSRP2, ZDHHC17, PHLDA1, NAP1L1, AQP11, RSF1, B3GNT6, ANO4, GUSBP2, ARHGEF17, P2RY2, MKRN9P, PI16, NTS, RASSF9,
FGD6, OR2H1, LGSN, TMCC3, TNXA, CYP21A1P, CYP21A2, C2CD3, PAAF1, HLA-L, RPP21, PSORS1C3, HLA-DPB1, PNPLA1, CFHR2, TSKU, ABTB3, LINC01619, AIF1, MCCD1, MYO7A, DNAH8, LINC01012, MTCH1, MIR4462,
TRIM40, TRIM10, TRIM15, ZNF391, ZNF204P, ZNF184, TRIM26, VN1R10P, POM121L2, CAPN5, PRSS16, H4C9, H2BC11, H2BC12, H2AC12, H2AC11, MIR3143, FCHSD2, EMSY, ZNF165, ZSCAN12P1, OR2B6, GABBR1, HLA-F, UBD,
LOC554223, HCG4, ZKSCAN4, ZSCAN26, NKAPL, ZSCAN9, TOB2P1, MAS1L, ZKSCAN3, SCAND3, ZSCAN31, GPX5, ZSCAN12, ZSCAN23, HLA-G, SNORD84, NFKBIL1, ATP6V1G2, NCR3, TNF, LST1, LTB, LTA, OR2B2, C4B,
DXO, WHR1, C4B_2, C4A, MIR1236, ZC3H11D, CEP290, TMTC3, RLIG1, LOC728084, H3C12, H2BC17, H2AC17, ZBTB41, ASPM, LOC100270746, MIR181B1, MIR181A1, LHX9, C1orf53, RAB6A, MIR1252, LRRIQ1, MICB, MIR4646,
APOM, LY6G5C, LY6G5B, CSNK2B, GPANK1, C6orf47, POC1B-GALNT4, GALNT4, HLA-DRA, CCDC59, LIN7A, MLST8, MIR4717, SNORD60, MIR3677, MIR3180-5, MIR940, BRICD5, RAB26, RNPS1, DNASE1L2, E4F1, MIR4516, ECI1, PGP,
FGD2, RGS18, LOC652276, FLJ42627, GUCY2EP, GAB2, TRIM31, TSBP1, ZKSCAN8, ZSCAN16, LRRC32, POLR1H, PPP1R11, MOG, ZFP57, H1-5, H2AC16, H3C10, LOC100131289, H2BC13, H2BC14, H2AC13, H2AC14, H4C11, H4C12,
H2BC15, H2AC15, GPX6, PGBD1, DDX39B, SNORD117, ATP6V1G2-DDX39B, PTP4A1, LIG1, DUSP6, SNORD48, HSPA1B, NEU1, SNORD52, SNHG32, CFB, EHMT2, SKIC2, SLC44A4, ZBTB12, C2, NELFE, VWA7, VARS1, SAPCD1,
LY6G6C, LY6G6E, LY6G6D, CLIC1, MPIG6B, DDAH2, LY6G6F, ABHD16A, MSH5-SAPCD1, MSH5, UVRAG, KITLG, TNXB, H4C13, H3C11, SNORA64, SNHG9, SNORA10, SNORA78, RPS2, ZNF598, NPW, SYNGR3, RNF151, F13B,
HLA-DPB2, PTPRC, MSRB1, RPL3L, NDUFB10, NARS2, ATP6V1G3, USP35, ATP2B1, BTNL2, KATNIP, ACSS3, IL4R, ERVK13-1, TRAF7, ABCA3, CASKIN1, PKD1, MIR1225, KCTD5, MIR3178, NTN3, ATP6V0C, AMDHD2, TEDC2,
CEMP1, TBC1D24, ABCA17P, CCNF, PDPK1, TRIM39-RPP21, TRIM39, RNF39, ABAT, PAK1, NHERF2, NTHL1, NR5A2, HLA-B, MIR4474, IFITM4P, LINC01015, OTOGL, HSPA1A, HSPA1L, LSM2, PPP1R12A, GFER, FAHD1, MEIOB,
PSMB9, DNAJA3, HS3ST6, ACER3, POC1B, AGPAT1, RNF5, EGFL8, BAG6, PPT2-EGFL8, PPT2, LOC100507547, PRRT1, SNORA38, HCG23, KCTD20, SNORD32B, OR2H2, TSC2, PRSS27, SRRM2-AS1, TBL3, NOXO1, PTPRQ, MIR3177,
NR1H4, HLA-DOB, MIR708, SNAR-A2, SNAR-A12, SNAR-C5, SNAR-C1, SNAR-C2, SNAR-A1, SNAR-A13, HLA-F-AS1, METTL25, NCOR1P1, AGER, PBX2, GPSM3, KAAG1, MRS2, HDGFL1, MIR5579, NRSN1, CRB1, HAGH, LINC00254, LOC100134868,
VASN, HMOX2, DNAAF8, SMIM22, SEPTIN12, ZNF500, CFHR5, NMRAL1, UBN1, ALDH5A1, IGFALS, SPSB3, NUBP2, PRRC2A, PRSS21, PRSS33, SRRM2, PRSS41, ELOB, ZG16B, PRSS30P, FLYWCH2, PRSS22, PHF3, ABT1,
ZNF322, GNG5, RPF1, UOX, MIR663A, MIR663AHG, FUT2BP, RGS21, JPT2, HCG18, HCG17, FAM181B, NAGPA-AS1, NAGPA, C16orf89, MIR4735, CST7, ACOT13, TDP2, C6orf62, ACSS1, CPNE5, SIGLEC14, IFI44, POTEM,
GGTLC1, CORO7, CDIP1, C16orf96, TAP1, NUDT16L1, LINC00240, ROGDI, ANKS3, NEK7, GLIS2, PAM16, CST13P, CST8, FAM182B, CCDC90B, CD109, EEF1A1, SLC17A5, DDIAS, MIR4423, DNAJB4, GIPC2, SNORA70E, LOC285847,
RGS13, FKBP5, TNFRSF12A, HCFC1R1, CLDN9, CLDN6, MMP25, LOC100128770, BICDL2, THOC6, PAQR4, PKMYT1, KREMEN2, FLYWCH1, GREP1, MIR548A2, RGS1, LOC285819, HMGN4, HCG11, BTN1A1, BTN2A3P, BTN2A2, BTN3A2, H3C8,
H2BC10, H4C7, H4C6, H3C7, H2BC9, SSX2IP, SAMD13, DNASE2B, MCOLN3, H2AC4, BRINP3, ZSCAN10, ALG1, EEF2KMT, MMP16, GMNN, NANP, SEC14L5, ZNF337, RUMY4, PPIAL4G, ANKRD20A12P, CFH, CST2, SLC17A4,
SLC17A1, H2AC2P, NXT1, NINL, CSTL1, CRADD, NOTCH4, BTN3A3, IFI44L, CST4, CST9, CST3, VSX1, APMAP, LOC284798, ENTPD6, FLJ33581, MGRN1, UBALD1, CORO7-PAM16, DENND1B, HCG22, LOC100507501, TFAP4, KIAA0319,
PLXNC1, EME2, MRPS34, NME3, PRCP, FUBP1, NEXN, KHDC3L, OOEP, DDX43, CGAS, MTO1, PCF11, ANKRD42, ODF2L, CLCA1, RAB30-DT, LOC646626, BCL10, C1orf52, RGS2, ZNHIT6, RAB30, IL32, BTN3A1,
H4C8, MCOLN2, UNKL, TSR3, CCDC154, GNPTG, UQCC4, BAIAP3, H1-2, H4C2, H3C2, H1-1, H4C1, H3C1, LINC01364, LMO4, LINC01140, SLC17A2, TRIM38, NAV3, GINS1, RIPOR2, HLA-J, NKX2-2, SOX8,
FLJ31662, CST1, H2BC1, H2AC1, OR2J2, NAPB, GZF1, CD93, LINC00656, FAM182A, SLC17A3, CNN3, CST11, PRL, ABCD3, CMAHP, SCGN, NBAT1, LRR1, RPS29, RPL36AL, MGAT2, DNAAF2, DPPA5, C1QTNF8,
KHDC1, OR11H12, SYDE2, KHDC1L, CCN1, MIR4282, PAX1, SH3GLB1, H1-3, CLCN7, UBE2I, CLCA3P, ZNF213, ZNF205-AS1, ZNF205, TMEM204, CTBS, NKX2-4, XRN2, RPL13AP17, ABHD12, OR1F2P, ZNF200, OR1F1, FUT2,
TIGD7, ZNF263, ZNF75A, LINC00921, GARIN6, LINC01599, VCPKMT, NEMF, ARF6, KLHDC2, LMF1, RNU5D-1, RNU5E-1, FBXL16, CCDC78, CIAO3, METRN, HAGHL, ANTKMT, RWDD3, TPH2, KCNT2, THBD, SSTR4, CHGB,
SOX4, MIR30A, LOC729970, F3, LOC643406, PYGB, TLCD4, GLRX2, CST5, MIR181A1HG, TPMT, NHLRC1, ID4, ARHGAP29, GLYR1, PROKR2, PCNA, PCNA-AS1, TMEM230, SSTR5-AS1, SSTR5, MAPK8IP3, HNRNPA1P33, TTLL7, CLCA2,
MIR30C2, OGFRL1, GTF2B, KLHDC1, PRKACB, LOC642426, POLE2, H1-6, H4C3, HFE, H3C6, LPAR3, LINC01555, CRAMP1, SEL1L2, NDUFAF5, ESF1, SELENOF, MEFV, OR2C1, MTRNR2L4, ZNF174, ZSCAN32, PTBP2, IFT38,
C16orf90, MIR760, GCLM, MIR1278, LINC01588, C1orf146, BTBD8, EPHX4, GFI1, LOC100129046, PRR25, GNG13, SLC25A51P1, WDR24, EED, WFIKKN1, METTL26, MCRIP2, PPL, TRMT6, MIR3192, POLR3F, RBBP9, BTBD9, SEC23B,
SMIM26, LOC284788, LINC00261, ERVFRD-1, SMIM13, HIKESHI, FAM8A1, GPCPD1, CCDC81, RNF144B, LINC00472, CCHCR1, TMX1, LINC00640, CST9L, PTGFR, RO60, ADGRL4, KDM1B, LOC100294145, NUP153, KIF13A, L2HGDH, GPLD1, SOS2,
MIGA1, DEK, PAWR, RBMXL1, PKN2, KIZ, LINC01432, FERMT2, LINC01433, RBM24, H2BC4, H2AC6, ADRA1D, DNTTIP2, PTX4, FAM135A, SDHAF4, GBP3, TPSB2, TPSAB1, ZNF326, GEMIN8P4, HS2ST1, BMP2, HLA-DQB2,
LMBRD1, SLX4, NLRC3, MIR4300, NAA60, ZNF597, FNBP1L, SLC23A2, PRNT, PRNP, PRND, ISM1-AS1, LOC100130357, RHBDL1, DZANK1, LINC00851, KAT14, ZNF133, PET117, SCP2D1, LOC100270804, CRLS1, LINC00652, LRRN4, MCM8,
JMJD8, STUB1, HSP90B3P, CDC7, CD24, ELOVL2, SHLD1, LRRC8C-DT, LRRC8B, LRRC8C, MIR548A1, LINC00658, EAPP, SRL, NOL7, RANBP9, LOC440704, SIRT5, TBC1D7, DMAC2L, CDKL1, UCHL5, H2BC8, H2AC8, KCNQ5-AS1,
CCDC89, TMEM14B, MAK, RNF182, GBP1P1

Set: U87MG
Human, Caucasian, brain, glioblastoma-astrocytoma cell line Morphology: epithelial-like; Species: human, Caucasian female 44 years old; Tissue: brain; Tumor: glioblastoma-astrocytoma. (BRENDA Tissue and Enzyme Source Ontology, BTO_0002036)
